Organism: Homo sapiens
Source: Harmonizome dataset GeneRIF Biological Term Annotations
Set type: biological term
Association: gene-biological term associations from literature-supported statements describing functions of genes
Measurement: association by literature curation

Genes (15):
- SLC11A1 (solute carrier family 11 member 1)
- PIP4K2A (phosphatidylinositol-5-phosphate 4-kinase type 2 alpha)
- IL10 (interleukin 10)
- CD209 (CD209 molecule)
- IL1B (interleukin 1 beta)
- HLA-DQB1 (major histocompatibility complex, class II, DQ beta 1)
- TNF (tumor necrosis factor)
- RHO (rhodopsin)
- IRF1 (interferon regulatory factor 1)
- HLA-DQA1 (major histocompatibility complex, class II, DQ alpha 1)
- AR (androgen receptor)
- MTHFR (methylenetetrahydrofolate reductase)
- TLR9 (toll like receptor 9)
- SLC4A1 (solute carrier family 4 member 1 (Diego blood group))
- CYP21A2 (cytochrome P450 family 21 subfamily A member 2)

Gene set: indonesian
